# gpi-anchor transamidase complex

Organism: Homo sapiens
Source: Harmonizome dataset COMPARTMENTS Text-mining Protein Localization Evidence Scores
Set type: cellular component
Association: protein-cellular component associations from automated text-mining of biomedical literature
Measurement: association by text-mining

An enzyme complex which in humans and yeast consists of at least five proteins; for example, the complex contains GAA1, GPI8, PIG-S, PIG-U, and PIG-T in human, and Gaa1p, Gab1p, Gpi8p, Gpi16p, and Gpi17p in yeast. Catalyzes the posttranslational attachment of the carboxyl-terminus of a precursor protein to a GPI-anchor. (Gene Ontology, GO_0042765)

Genes (8):
PIGT, GPAA1, PIGK, CD48, CD52, PIGA, GPI, CD59
